SLC35E2B (Homo sapiens): relations recorded in curated interaction databases

SLC35E2B interacts with ICAM2 (BioGRID) [PMID 33961781]; TOP3B (BioGRID) [PMID 35748872]; YTHDC1 (BioGRID) [PMID 34048709].